Organism: Saccharomyces cerevisiae S288C
Source: Gene Ontology annotations
Aspect: biological process
Evidence codes: IEA electronic annotation; IMP mutant phenotype

Genes annotated directly (3):
- COS3 (Cos3p): involved in, IMP PMID:14718542
- PPZ1 (salt homeostasis regulator): involved in, IMP PMID:7768897; IEA
- PPZ2 (salt homeostasis regulator): involved in, IMP PMID:7768897; IEA

GO term: intracellular sodium ion homeostasis
A homeostatic process involved in the maintenance of a steady state level of sodium ions within a cell.
Identifier: GO:0006883
Synonyms: cellular sodium ion homeostasis
Parent terms: is a intracellular monoatomic cation homeostasis; is a sodium ion homeostasis
